Disease: spermatogenic failure 101
Species: Caenorhabditis elegans
Database: Alliance of Genome Resources disease annotations
Description: A spermatogenic failure characterized by male infertility due to nonobstructive azoospermia that has material basis in homozygous or compound heterozygous mutation in the ATG4D gene on chromosome 19p13.
Identifier: DOID:0070730
Synonyms: SPGF101
Parent terms: is a autosomal recessive disease; is a spermatogenic failure
Evidence codes: IEA electronic annotation

Associated genes (1):
- atg-4.2 (Cysteine protease atg-4.2): implicated via orthology, IEA based on ATG4D (Hsa)
